microRNA set: GO0097193 intrinsic apoptotic signaling pathway
Species: Rattus norvegicus
Database: miEAA, miRWalk GO mature

microRNAs (2):
rno-let-7a-5p, rno-miR-18a-5p
